# hsa-miR-4293

Organism: Homo sapiens
Source: Harmonizome dataset TargetScan Predicted Conserved microRNA Targets
Set type: microRNA
Association: target gene-microRNA associations predicted using conserved miRNA seed sequences
Measurement: association by computational motif search

Genes (187):
GSKIP CCDC186 DCAF7 DIO1 CLYBL TOX3 RGS20 AZIN1 DUSP7 CTNND1 SMCP SLC36A3 SKIDA1 FGD1 RGS17 MEX3C METTL8 FGL2 CSMD1 ARHGAP26 CLIP3 CPEB3 IMPACT MTCL3 TSHZ2
IQGAP1 PDCD6IP ZBTB10 ARL2BP TUT7 SLC20A1 SRSF7 GNA13 WDR26 LEMD2 SLC17A7 TANC2 MTUS1 LCLAT1 ZNF185 GGNBP2 CUL3 NT5C2 RTL3 ADAM12 CPEB2 RAP1B PRKAG3 OTUD7B PIP4K2C
ELOVL4 PRKAA1 DCUN1D3 ESRP1 GIGYF2 TNKS TMBIM6 MAB21L3 RNF122 FBN1 CHD1 VCL FEN1 GAREM1 ZFYVE28 ZNF768 NAP1L1 ACVRL1 GLCE CAPN15 NKTR CAP1 SEMA5B POLG KPNA1
KCND1 LENG8 B3GALT2 FOXP1 CNOT6L UBE2M C1QL4 PHF21A MAP3K12 ABHD2 ST8SIA2 CDYL2 MTF2 CYP2U1 RIN2 NSG2 YBX2 MAPK8IP3 SEMA4B ARMC8 ITSN1 ASB4 DIABLO GGA2 ESRP2
CREB3L2 NFATC4 ANTXR2 RNF19A LARS2 MFAP3 RALBP1 ORC2 NALF2 NLGN4X NOVA1 RHBDL3 VPS25 EEF2K VGLL4 B4GALNT1 FGF13 CUX2 IGLON5 GRSF1 PTK2B TTC28 MEF2D RPS6KA1 NPTX1
BLOC1S6 DCX MRPL42 SLC39A10 POGK CALM1 XPNPEP3 ARL3 YIPF6 RPGRIP1L CBARP GDAP2 DBT BRWD3 ZXDB PDE1B BMPR2 CHST6 DYRK1A SPIN1 SFXN5 EDC3 MACC1 POLDIP2 RANBP10
SYDE1 ATG9A SLC16A2 LPP KCTD20 STRN KMT2D PTPN3 SLC2A1 SMG5 SENP1 RUNX1T1 TIA1 ASIC1 KREMEN1 KCNQ4 SMARCD1 BTG1 HIPK2 ST3GAL1 PURB HEYL MLLT6 FBXL17 ILDR2
MYO5A UNC13A WWC2 KPNA4 NEXMIF RRP15 CLMN DCTN5 MRTFB DVL3 WASF2 PTAR1

Link: http://www.targetscan.org/cgi-bin/targetscan/vert_70/targetscan.cgi?mirg=hsa-miR-4293
